GO term: ATPase-coupled monoatomic cation transmembrane transporter activity
Species: Schizosaccharomyces pombe
Database: Gene Ontology annotations
Description: Enables the transfer of a solute or solutes from one side of a membrane to the other according to the reaction: ATP + H2O + cation(out) = ADP + phosphate + cation(in).
Identifier: GO:0019829
Synonyms: ATP-dependent cation transmembrane transporter activity; cation-transporting ATPase activity
Parent terms: is a monoatomic cation transmembrane transporter activity; is a active monoatomic ion transmembrane transporter activity; is a ATPase-coupled transmembrane transporter activity
Child terms with annotated genes: P-type calcium transporter activity (2); P-type proton-exporting transporter activity (3); P-type sodium transporter activity (1); P-type potassium transmembrane transporter activity (1); ABC-type manganese transporter activity (1); proton-transporting ATPase activity, rotational mechanism (14); P-type monovalent copper transporter activity (1)
Aspect: molecular function
Evidence codes: IEA electronic annotation

Genes annotated directly (3):
- ccc2 (Cu(2+) transporting ATPase Ccc2): enables, IEA
- cta3 (P-type calcium transport ATPase Cta3): enables, IEA
- SPOM_SPCC1672.11C (P-type ATPase P5 type): enables, IEA

Further genes annotated to more specific terms (18):
- pma1 (P3-type proton ATPase Pma1)
- pma2 (P3-type proton ATPase Pma2)
- pmc1 (P2 type calcium transporting P-type ATPase Pmc1)
- pmr1 (P-type calcium transport ATPase Pmr1)
- vma1 (V-type ATPase V1 domain-containing subunit A)
- vma10 (V-type ATPase V1 domain subunit G)
- vma11 (V-type ATPase V0 proteolipid subunit vma11)
- vma13 (V-type ATPase V1 subunit H)
- vma16 (V-type ATPase V0 subunit c'')
- vma2 (H(+)-transporting V1 sector ATPase subunit B)
- vma3 (V-type ATPase V0 subunit c (proteolipid subunit))
- vma4 (V-type ATPase V1 subunit E)
- vma5 (V-type ATPase V1 subunit C)
- vma6 (V-type ATPase V0 subunit d)
- vma7 (V-type ATPase V1 subunit F)
- vma8 (V-type ATPase V1 subunit D)
- vma9 (V-type ATPase V0 subunit e)
- vph1 (V-type ATPase V0 subunit a)
